L-amino acid transmembrane transporter activity
Canis lupus familiaris, Gene Ontology annotations

Enables the transfer of an L-amino acid from one side of a membrane to the other. L-amino acids are the L-enantiomers of amino acids.

Identifier: GO:0015179
Parent terms: is a amino acid transmembrane transporter activity; is a carboxylic acid transmembrane transporter activity
Child terms with annotated genes: L-ornithine transmembrane transporter activity (4); L-histidine transmembrane transporter activity (4); L-tyrosine transmembrane transporter activity (1); L-glutamate transmembrane transporter activity (16); L-alanine transmembrane transporter activity (8); L-asparagine transmembrane transporter activity (3); L-aspartate transmembrane transporter activity (10); L-cystine transmembrane transporter activity (3); L-glutamine transmembrane transporter activity (8); L-isoleucine transmembrane transporter activity (1); L-lysine transmembrane transporter activity (6); L-leucine transmembrane transporter activity (5); L-methionine transmembrane transporter activity (1); L-phenylalanine transmembrane transporter activity (2); L-proline transmembrane transporter activity (6); L-serine transmembrane transporter activity (3); L-threonine transmembrane transporter activity (1); L-tryptophan transmembrane transporter activity (3); L-cysteine transmembrane transporter activity (2); L-hydroxyproline transmembrane transporter activity (1); L-arginine transmembrane transporter activity (11)
Aspect: molecular function
Evidence codes: IBA biological aspect of ancestor; IEA electronic annotation

Genes annotated directly: enables, IBA; IEA (10):
SLC38A9, SLC38A11, SLC38A8, LOC482987, SLC7A8, SLC7A10, SLC7A5, SLC43A2, SLC38A4, A0A8I3P3R2

Genes annotated directly: enables, IEA (21):
SLC1A4 SLC1A5 SLC22A2 SLC32A1 SLC36A1 SLC36A2 SLC36A4 SLC38A1 SLC38A10 SLC38A2 SLC38A3 SLC38A5 SLC38A6 SLC38A7 SLC3A1 SLC43A1 SLC47A1 SLC7A11 SLC7A6 SLC7A7 SLC7A9

Further genes annotated to more specific terms (30):
A0A8I3NC10 CTNS LOC100683471 MFSD12 SFXN1 SFXN3 SLC15A4 SLC16A10 SLC17A6 SLC17A7 SLC17A8 SLC1A1 SLC1A2 SLC1A3 SLC1A6 SLC1A7 SLC25A12 SLC25A13 SLC25A15 SLC25A18 SLC25A2 SLC25A22 SLC25A29 SLC3A2 SLC66A1
SLC6A20 SLC6A7 SLC7A1 SLC7A2 UCP2
